Transcription factor: KDM2A (lysine demethylase 2A)
Species: Homo sapiens
Database: ChEA3 tissue library, brain
Content: genes co-expressed with the factor in samples of this tissue

Co-expressed genes (300):
PRRC2A, LENG8, CIC, MINK1, ANAPC2, ATN1, PKD1P1, MLLT6, AC138969.4, NUMA1, DAB2IP, PRR12, INTS1, MTCL2, ZC3H7B, KMT2D, MPRIP, FURIN, PLEC, NCOR2, RP11-958N24.1, RPS6KA4, NISCH, PKD1, TNPO2,
TSSK5P, NPIPA1, MAPK8IP3, TAOK2, CAPN1, ZSWIM8, ACADVL, POLR2A, MICAL2, ATP2A2, RUSC2, PKM, PLEKHG5, RP11-1212A22.1, SCAF1, MICAL3, TPCN1, OBSCN, BCL9L, ARFGAP1, SNRNP70, SRCAP, ACAP3, CDC42BPG, CEP170B,
TNXB, PIP5K1C, TUBGCP6, MCF2L, LRP1, GRK2, NEURL4, JADE2, ATG2A, ARHGEF1, KLC2, PPFIA4, RUSF1, MGRN1, ALS2CL, SPTBN2, MAPKBP1, ATP1A1, DDX17, CC2D1A, SKI, TSPAN9, MADD, SGSM2, SFXN3,
ARHGEF2, ANKRD52, PPIP5K1, C15orf62, SIN3B, GRAMD1B, ARHGEF17, SREBF2, MEF2D, SBF1, ARHGAP23, PPAN-P2RY11, SYMPK, SMG5, MAP4, PACS1, PRKCSH, RAVER1, NDOR1, MTSS2, ABLIM3, MEGF8, GIGYF1, SSH3, NFIX,
NOMO1, WASH5P, TGOLN2, NDST1, HID1, CLSTN3, SPEG, NLGN2, TLE2, IDUA, CNTNAP1, TOM1L2, ADD1, ANXA11, HNRNPL, OGFR, TEKTIP1, ISY1-RAB43, PNPLA6, DCTN1, AC000078.5, HDAC10, CALCOCO1, CDC42BPB, PLCH2,
PLXNB2, CIZ1, CLSTN1, SLC9A3, GGT7, KIFC3, SPTB, EHBP1L1, SRCIN1, LAMA5, EPS8L2, FAM131B, PFKP, PIEZO1, KCNC3, TFE3, MTCL1, GSK3A, PKD1P6, FKBP8, GBF1, TMEM151B, UBA1, EEF1A2, CARM1,
AP1G2, TESK1, PITPNM2, APLP2, MAP3K12, BLTP2, CCDC85C, GNB1, HERC2P2, DLG4, TBC1D9B, SHANK1, CLUH, TMEM63C, ACTN4, ATP1A3, PSAP, MAFK, RAI1, TMEM259, PITPNM1, TLE5, NFE2L1, PHLDB1, RAB11FIP5,
MAST1, AP2A1, SEMA7A, RNF123, NACC1, APP, GABBR1, SH3PXD2A, ABTB1, PI4KA, CLIP2, GDI1, LMTK3, RGS11, RAP1GAP2, PRRC2B, UPF1, RP11-5A19.5, KIFC2, KIF1A, IQSEC3, SUN2, ZBTB7B, MROH1, STX1B,
GRIN2C, CAMTA2, ADAM11, TRIM3, HECTD4, ENO2, GRM4, NPTX1, PPP2R5B, ARHGEF11, PPP1R9B, DENND4B, TBC1D10B, PPP6R1, NPLOC4, TNK2, ABLIM1, OGDH, MAN2A2, CHERP, ZBTB4, INF2, MT-ND5, GRIPAP1, SPTAN1,
ABCC8, AARS1, SEMA3G, PYGB, CAMKK2, TRIO, SYNGAP1, KIAA0513, DNAJB2, SLC8A2, RP5-1187M17.10, C11orf68, CHGB, ADGRL1, SPTBN4, ITPR3, JAG2, DNM1, WNK1, NRXN2, LTBP3, SPOCK2, ZFYVE28, MT-ND2, UBR4,
FMNL1, ILRUN, SPOCK1, IQSEC2, SLC12A5, MAN2C1, IRF2BP1, TTBK1, RIPOR1, BRSK1, KNDC1, ADAM15, BSG, BTBD2, AP2M1, AP3B2, ABCA3, AP2B1, MYH14, FLII, PPP1R12C, CHD3, GRIN1, SYNGR1, STXBP1,
U2AF2, ZNF865, IQSEC1, SPATA20, PPL, PKD1P5, SRRM2, SBNO2, EVI5L, CBX7, CTIF, TRANK1, AJM1, GAS7, NOMO3, IL16, TSPOAP1, NXPH3, HK1, SCAMP5, SLC34A3, PPFIA3, CCAR2, SLC4A2, ABCA7
